# thiolester hydrolase activity

Organism: Pseudomonas aeruginosa PAO1
Source: Gene Ontology annotations
Aspect: molecular function
Evidence codes: IEA electronic annotation

Catalysis of the reaction: RCO-SR' + H2O = RCOOH + HSR'. This reaction is the hydrolysis of a thiolester bond, an ester formed from a carboxylic acid and a thiol (i.e., RCO-SR'), such as that found in acetyl-coenzyme A.

Genes annotated directly: enables, IEA (11):
- PA3741 (acyl-CoA thioesterase)
- PA2693 (acyl-CoA thioesterase)
- PA1135 (molecular chaperone Hsp31/glyoxalase)
- PA0474 (esterase)
- PA5371 (acyl-CoA thioesterase)
- PA4093 (hypothetical protein)
- PA0449 (acyl-CoA thioesterase)
- PA1594 (hypothetical protein)
- PA0968 (hypothetical protein)
- PA5519 (acyl-CoA thioesterase)
- PA5329 (hypothetical protein)

Further genes annotated to more specific terms (21):
cdhB, PA0744, PA0832, PA0957, PA0988, PA1593, PA1618, PA1813, PA2801, PA2871, PA3130, PA3628, PA3753, PA3971, PA4830, PA5185, PA5202, PA5246, PA5445, pqsE, tesB

Identifier: GO:0016790
Synonyms: thiolesterase activity
Parent terms: is a hydrolase activity, acting on ester bonds
Child terms with annotated genes: hydroxyacylglutathione hydrolase activity (2); acyl-CoA hydrolase activity (27); S-formylglutathione hydrolase activity (1)
